negative regulation of viral genome replication
Gallus gallus, Gene Ontology annotations

Any process that stops, prevents, or reduces the frequency, rate or extent of viral genome replication.

Identifier: GO:0045071
Synonyms: down regulation of viral genome replication; down-regulation of viral genome replication; downregulation of viral genome replication
Parent terms: is a regulation of viral genome replication; is a negative regulation of viral process
Regulates: negatively regulates viral genome replication
Child terms with annotated genes: negative regulation of single stranded viral RNA replication via double stranded DNA intermediate (2)
Aspect: biological process
Evidence codes: IBA biological aspect of ancestor; IDA direct assay; IEA electronic annotation; ISS sequence or structural similarity

Genes annotated directly (5):
- A0A8V0ZER3: involved in, IBA
- IFNL3A (interferon lambda 3): involved in, IDA PMID:24371053
- N4BP1 (NEDD4 binding protein 1): involved in, IEA; ISS
- SPINK5 (serine peptidase inhibitor, Kazal type 5): involved in, IDA PMID:3025257
- OASL (2'-5'-oligoadenylate synthetase like): involved in, IBA

Genes annotated directly: involved in, IEA (8):
SRPK2, PLSCR1, RNASEL, SRPK1, IFIH1, EIF2AK2, PROX1, RSAD2

Further genes annotated to more specific terms (2):
- AICDA (activation induced cytidine deaminase)
- INPP5K (inositol polyphosphate-5-phosphatase K)
